Disease: pheochromocytoma/paraganglioma syndrome 2
Species: Saccharomyces cerevisiae S288C
Database: Alliance of Genome Resources disease annotations
Description: A paraganglioma characterized by the development of neuroendocrine tumors, usually in adulthood that has material_basis_in heterozygous mutation in the SDHAF2 gene.
Identifier: DOID:0061217
Synonyms: familial glomus tumors 2; Paragangliomas 2; PGL2; PPGL2
Parent terms: is a Hereditary Paraganglioma-Pheochromocytoma Syndromes
Evidence codes: IEA electronic annotation

Associated genes (1):
- SDH5 (succinate dehydrogenase assembly factor SDH5): implicated via orthology, IEA based on SDHAF2 (Hsa)
